Gene list: PMC7862327 F3
Species: Homo sapiens
Database: Enrichr library PFOCR Pathways 2023
Study: PMC7862327
Set type: genes read from a pathway figure of a published paper
Resource: https://pfocr.wikipathways.org/

Genes (18):
TSC1 DEPTOR HTR6 PDPK1 RHEB PTEN RALGDS INSR EIF4E NPRL2 NPRL3 IRS1 MAK MTOR PLD1 TSC2 GRB2 DEPDC5
